# pearson syndrome

Organism: Homo sapiens
Source: Harmonizome dataset DISEASES Text-mining Gene-Disease Association Evidence Scores
Set type: disease
Association: gene-disease associations from automated text-mining of biomedical literature
Measurement: association by text-mining

A mitochondrial metabolism disease that is characterized by sideroblastic anemia and exocrine pancreas dysfunction. (Human Disease Ontology, DOID_0060067)

Genes (24):
SLC25A38, GFM1, NPTX2, TRMU, PUS1, GLRX5, ALAS2, SUCLG1, ABCB7, POLG, DGUOK, DLD, SLC19A2, BCS1L, MPV17, OGDH, ACO2, TWNK, ARSH, PYGB, PYGL, PYGM, DNAH8, HFE
